RFT1-congenital disorder of glycosylation
Homo sapiens, GenCC gene-disease validity submissions

Identifier: MONDO:0012783

Genes (1):
- RFT1 (RFT1 glycolipid translocator homolog): moderate (autosomal recessive, ClinGen) PMID:11807558 PMID:18313027; strong (autosomal recessive, Labcorp Genetics (formerly Invitae)) PMID:18313027 PMID:19701946; supportive (autosomal recessive, Orphanet) PMID:20301507; strong (autosomal recessive, G2P) PMID:18313027; 1 more
